Organism: Homo sapiens
Source: Rat Genome Database disease ontology annotations
Further genes annotated only to more specific terms: 757
Evidence codes: EXP inferred from experiment; IAGP association of genotype and phenotype; IEP expression pattern; ISO sequence orthology

Genes annotated directly (14):
- IL2 (interleukin 2): IEP PMID:21574159
- MBL2 (mannose binding lectin 2): susceptibility, IAGP PMID:24453114
- CASP9 (caspase 9): ISO PMID:16443785
- CASP3 (caspase 3): ISO PMID:16443785
- CRP (C-reactive protein): IEP PMID:23937512
- TBCE (tubulin folding cofactor E): EXP from CTD PMID:12389028
- IL10 (interleukin 10): IEP PMID:22668804
- HLA-DRB1 (major histocompatibility complex, class II, DR beta 1): onset, IAGP PMID:16987934
- HLA-DQB1 (major histocompatibility complex, class II, DQ beta 1): onset, IAGP PMID:16987934
- DOCK8 (dedicator of cytokinesis 8): susceptibility, IAGP PMID:25724123
- SDC4 (syndecan 4): ISO PMID:15001228
- CDHR3 (cadherin related family member 3): IAGP PMID:39389125
- NOD2 (nucleotide binding oligomerization domain containing 2): ISO PMID:21669398
- CASP8 (caspase 8): ISO PMID:16443785

Disease: bacterial infectious disease
A disease by infectious agent that results in infection, has material basis in Bacteria.
Identifier: DOID:104
Synonyms: bacterial infection; bacterial infections
Parent terms: is a Bacterial Infections and Mycoses
Child terms with annotated genes: bacterial sepsis (181); primary bacterial infectious disease (214); commensal bacterial infectious disease (75); opportunistic bacterial infectious disease (4); infective endocarditis (1); urinary tract infection (17); pelvic inflammatory disease (11); osteomyelitis (19); dental caries (6); bacterial vaginosis (1); bacterial gastritis (6); periodontitis (121); rheumatic myocarditis (4); Immunodeficiency 68 (1); Spirochaetales Infections (22); Central Nervous System Bacterial Infections (50); Gram-Positive Bacterial Infections (264); Bacterial Skin Diseases (26); Immunodeficiency 67 (4); Sexually Transmitted Diseases (241); Bacteremia (181); Bacterial Eye Infections (22); Bacterial Lung Diseases (165); Gram-Negative Bacterial Infections (218)
